Gene list: RCOR1 HepG2 hg19
Species: Homo sapiens
Database: Enrichr library ENCODE TF ChIP-seq 2015
Set type: target genes near binding peaks of a transcription factor in ChIP experiments
Resource: http://genome.ucsc.edu/ENCODE/downloads.html

Genes (2000):
AAGAB, AASDH, AASS, ABCA17P, ABCA5, ABCA7, ABHD13, ABHD3, ABHD6, ABI2, ABLIM1, ABT1, ACAA1, ACADSB, ACAT1, ACBD5, ACER2, ACO1, ACOX2, ACP6, ACSF3, ACSL3, ACTA2, ACTG1, ACTN1,
ADAM17, ADAR, ADAT1, ADCK5, ADH4, ADH5, ADHFE1, ADNP2, ADPGK, ADPRM, ADPRS, AEN, AFG2B, AGAP2-AS1, AGGF1, AHR, AHSA2P, AJUBA, AK4, AKAP17A, AKAP8L, AKAP9, AKIRIN2, AKR1A1, AKR1C4,
AKT1S1, ALDH18A1, ALDH2, ALDH4A1, ALDOA, ALG12, ALG14, ALG6, ALG8, ALKBH4, ALKBH5, AMD1, AMDHD2, AMOTL2, AMZ2, ANAPC1, ANAPC16, ANAPC4, ANAPC7, ANKEF1, ANKFY1, ANKMY2, ANKRD1, ANKRD13C-DT, ANKRD17,
ANKRD39, ANKRD46, ANKZF1, ANP32B, AOX1, AP1B1, AP2M1, AP3M1, AP4M1, AP5M1, AP5S1, APBA3, APBB2, APLF, APOOL, AQR, ARAF, ARF1, ARF4, ARFGAP1, ARHGAP24, ARHGAP33, ARHGAP44, ARHGEF28, ARHGEF39,
ARL15, ARL4D, ARL5A, ARL6IP1, ARMC2, ARMC3, ARMC7, ARMC9, ARMCX5-GPRASP2, ARMCX6, ARPC1A, ARPC4-TTLL3, ARSD, ART5, ASCC3, ASF1A, ASPH, ATAD2B, ATAD5, ATF1, ATF6, ATF6B, ATG12, ATG14, ATG16L1,
ATG4C, ATG4D, ATOSB, ATOX1, ATP13A1, ATP2A2, ATP5F1C, ATP5F1D, ATP5MJ, ATP6V0B, ATP6V1F, ATP9B, ATPAF1, ATR, ATRIP, ATRN, ATXN7L1, AURKA, AVL9, B2M, B4GALNT1, BAG5, BAK1, BAP1, BAZ1B,
BBS1, BBS2, BCAP31, BCAR1, BCAR3, BCAS4, BCKDK, BCL2L13, BCL2L2, BCL2L2-PABPN1, BCR, BEND3, BET1L, BIRC5, BIVM, BLOC1S1, BLOC1S1-RDH5, BLZF1, BMAL2, BMERB1, BMP4, BMS1P4, BNIP3L, BOLA1, BOLA3,
BORCS5, BORCS7, BORCS7-ASMT, BPNT1, BRD7, BRD8, BRF2, BRICD5, BRMS1, BRWD1, BTD, BTF3, BUB1, BUD23, C11orf52, C11orf58, C12orf60, C16orf86, C17orf75, C18ORF21, C18orf32, C1D, C1GALT1, C1orf35, C1QBP,
C1RL, C1S, C3orf80, C6orf52, C7orf25, C8orf44, C8orf44-SGK3, C9orf72, C9orf78, CA14, CAB39L, CADM2, CALHM2, CALM1, CALR3, CAMTA1, CAP2, CAPN1, CAPZA2, CARHSP1, CARS1, CASC2, CASP2, CASP3, CASTOR3P,
CATIP, CBX8, CBY1, CC2D1A, CCAR2, CCDC102B, CCDC107, CCDC117, CCDC121, CCDC127, CCDC163, CCDC170, CCDC175, CCDC180, CCDC24, CCDC25, CCDC28A, CCDC28B, CCDC43, CCDC51, CCDC78, CCDC9B, CCL14-CCL15, CCL15, CCNA2,
CCNB1, CCNDBP1, CCT6A2P, CD2BP2, CD59, CD7, CDC14A, CDC27, CDC42EP1, CDC42EP4, CDC42SE1, CDCA5, CDCA8, CDIP1, CDK12, CDK2, CDK5R1, CDK5RAP1, CDK5RAP2, CDK7, CDKAL1, CDKL5, CDKN1A, CEND1, CENPO,
CENPV, CEP20, CEP295, CEP55, CEP57L1, CEP76, CEP85, CES3, CETN3, CFAP210, CFAP263, CFAP410, CFAP53, CFAP68, CFAP74, CFAP90, CGB1, CGB2, CGRRF1, CHAC2, CHCHD1, CHCHD2, CHCHD4, CHMP1A, CHMP1B,
CHMP5, CHRNA2, CHRNG, CHSY3, CIAO2A, CIB1, CIMAP3, CIP2A, CKB, CKLF, CKLF-CMTM1, CLCN2, CLCN7, CLDN6, CLIC4, CLTA, CLTB, CLTC, CMC1, CMTR1, CNDP2, CNKSR3, CNPY4, CNTLN, CNTNAP5,
CNTROB, COA3, COA7, COBLL1, COG3, COG8, COMMD9, COMT, COPS9, COQ10B, COQ9, COTL1, COX16, COX19, COX4I1, CPE, CPS1, CRADD, CREB3L3, CREBZF, CRIP3, CRK, CRTC2, CRY1, CRYZ,
CSNK1A1, CSNK1G3, CSTF2, CTDSPL2, CTNNAL1, CTNNBIP1, CTNNBL1, CTNS, CTTNBP2NL, CTU2, CUL4A, CWC25, CWF19L1, CXXC5, CYB5R4, CYB5R5, CYBC1, CYFIP1, CYLD, CYP46A1, CYP4F2, CYREN, DAP, DBF4, DBI,
DBNL, DCAF16, DCBLD2, DCTD, DCTN5, DCUN1D5, DDA1, DDB1, DDI2, DDX18, DDX23, DDX39A, DDX46, DDX47, DDX60L, DEAF1, DEDD, DELE1, DENND5B, DEPDC1, DEPDC1B, DEPDC7, DGKI, DHDDS, DHODH,
DHX37, DHX57, DIAPH2, DIO1, DIP2C-AS1, DIRC3, DIS3L2, DISC1, DKC1, DLEU1, DLG4, DLGAP5, DLST, DLX1, DMAC2, DNA2, DNAAF11, DNAH6, DNAJA1, DNAJA2, DNAJB5, DNAJB9, DNAJC18, DNAJC2, DNAL1,
DNAL4, DNALI1, DNASE1L1, DNMBP, DNMT1, DNMT3A, DOCK1, DOK1, DOLPP1, DPY19L3, DPY19L4, DQX1, DSC2, DSP, DSTYK, DTNA, DUS2, DUSP5, DVL3, DXO, DYM, DYNC1LI2, DYNC2I2, DYNLRB2, DYNLT2B,
DYRK2, DZANK1, E2F4, E2F5, EAF1, EARS2, ECE2, EDC3, EDEM3, EDF1, EEF1B2, EEF1G, EEF2, EEFSEC, EFCAB10, EFCAB7, EFNA4, EHD3, EI24, EID2, EIF1AD, EIF1AX, EIF1AY, EIF2AK2, EIF2AK4,
EIF2B1, EIF2B2, EIF3E, EIF3G, EIF3H, EIF3K, EIF3L, EIF3M, EIF4EBP1, EIF4EBP3, ELAC1, ELMO2, ELOC, ELP1, ELP3, ELP4, EMC3, EMC4, EMC9, ENDOV, ENOX2, ENPP1, ENPP4, ENPP7, ENY2,
EPAS1, EPB41L5, EPG5, ERCC4, ERCC8, ERG28, ERI3, ERLIN1, ERN1, ESYT3, ETFA, ETS2, EVC, EXD3, EXO5, EXOC4, EXOC5, EXOC6B, EXOSC1, EXOSC2, EXOSC3, EXOSC7, EXTL2, F10, F12,
F7, FA2H, FADD, FADS2, FAF1, FAM114A1, FAM120AOS, FAM120B, FAM185A, FAM204A, FAM234B, FAM241A, FAM241B, FAM24B, FAM24B-CUZD1, FAM43A, FAM86FP, FAM8A1, FAN1, FANCE, FANCG, FANCI, FARSB, FASTKD1, FASTKD5,
FAT1, FBXL15, FBXL2, FBXL9P, FBXO21, FBXO3, FBXO33, FBXO7, FBXW2, FCF1, FDX2, FGA, FGFBP2, FIBP, FIGNL1, FKBP1A, FKBP1A-SDCBP2, FKBPL, FKTN, FMNL2, FNBP1L, FOXRED1, FRS2, FSCN1, FSTL5,
FTO, FUT2, FYCO1, FYN, G3BP1, G6PC3, GAB1, GABRE, GALNT6, GARS1, GAS2, GATA4, GATAD1, GATC, GATD1, GCC1, GCDH, GDAP2, GEMIN4, GEMIN7, GFOD2, GGA2, GGACT, GHRL, GIT2,
GLA, GLOD4, GLTP, GLTPD2, GMPS, GNA13, GNAO1-AS1, GNB1L, GNG5, GNL2, GNPTG, GNS, GOLGB1, GOLT1B, GOSR2, GPATCH11, GPATCH2L, GPATCH3, GPATCH4, GPHA2, GPKOW, GPR107, GPRIN1, GPS2, GRIK4,
GRWD1, GSAP, GSR, GSTA4, GSTCD, GSTM2, GTF2A2, GTF2B, GTF2H3, GTPBP4, GUK1, GUSBP5, H1-10, H1-10-AS1, H2AC17, H2AC6, H2AZ2, H2BC10, H3C3, H4C1, H4C2, HAGH, HARS1, HAUS4, HAUS5,
HAX1, HCFC2, HDLBP, HEATR6, HERC5, HES1, HEY2, HIKESHI, HILPDA, HLF, HLTF, HMCES, HMG20A, HMGB3, HMGCS1, HMGN3, HMGN5, HNRNPM, HNRNPUL1, HOGA1, HOTAIRM1, HP1BP3, HPD, HROB, HSBP1L1,
HSD17B10, HSD17B2, HSD3B7, HSF1, HSP90AA1, HSPA2, HSPA5, HTR7P1, HTT, IARS1, ICA1L, IDH2, IDS, IER2, IER3, IER3IP1, IFFO1, IFI30, IFI35, IFIH1, IFRD1, IFRD2, IFT38, IFT56, IFT70A,
IGSF23, IKZF3, IL11RA, IL17RA, IL17RB, IL6R, ILK, INCA1, INCENP, INHBC, INO80B, INO80B-WBP1, INPP4A, INPPL1, INTS11, INTS6, IPPK, IQCB1, IQCC, IQGAP3, IRAG1-AS1, IRAK2, IRF9, ISCU, ISM1,
ISM2, ITCH, ITFG1, ITGAV, ITGB3BP, IVNS1ABP, JADE1, JADE2, JAK1, JAM3, JMJD1C, JMJD4, JMJD6, JPT1, JPT2, JRK, JRKL, JUNB, KANSL3, KAT2B, KAT8, KBTBD4, KBTBD7, KCTD14, KCTD18,
KCTD5, KDELR2, KDM4C, KDM5A, KDM5B, KDM5C, KDM6A, KIAA0586, KIAA0753, KIAA1586, KICS2, KIF21A, KIF3B, KIF5A, KIF5B, KIFAP3, KIZ, KLC1, KLF3, KLHDC3, KLHL17, KLHL20, KLHL24, KMT5A, KNOP1,
KPNA5, KPNA6, KPNB1, KRABD4, KRI1, KRR1, L3MBTL2, L3MBTL3, LACTB, LACTB2, LAMP1, LAMTOR3, LCA5, LDAF1, LDB1, LDHA, LEO1, LGALS1, LGALS8-AS1, LGALSL, LHFPL2, LHFPL5, LIN7C, LINC-PINT, LINC00265,
LINC00479, LINC01547, LINC01588, LINC02716, LITATS1, LLPH, LMBR1L, LMLN, LMTK2, LOC100128338, LOC100128398, LOC100128977, LOC100129250, LOC100130890, LOC100131067, LOC100131089, LOC100134868, LOC100271836, LOC100287015, LOC100287765, LOC100288069, LOC100288842, LOC100288846, LOC100288911, LOC100289361,
LOC100293516, LOC100294362, LOC100499466, LOC100499484, LOC100505648, LOC100505676, LOC100505687, LOC100505826, LOC100505894, LOC100506207, LOC100506385, LOC100506963, LOC100507032, LOC100507173, LOC100507203, LOC100507250, LOC100507300, LOC146336, LOC152217, LOC202781, LOC253039, LOC256880, LOC257396, LOC284385, LOC285074,
LOC338739, LOC339803, LOC340037, LOC344967, LOC386758, LOC399815, LOC401052, LOC401074, LOC401980, LOC63930, LOC643037, LOC643339, LOC645166, LOC646851, LOC646903, LOC647979, LOC728558, LOC728613, LOC728752, LOC731223, LOC92249, LOH12CR2, LRATD2, LRGUK, LRIG3,
LRPAP1, LRRC40, LRRC56, LRRC59, LRRC8C-DT, LRRN4, LSG1, LSM10, LSM4, LTBR, LTN1, LTO1, LUC7L3, LUZP1, LUZP6, LYRM2, LYSET, MAB21L4, MACIR, MADD, MAFB, MAFF, MAGOHB, MAK16, MAN1A1,
MAN2B1, MAOA, MAP3K14, MAP3K4, MAPK14, MAPKAP1, MAPKAPK3, MARCKSL1, MARF1, MARK3, MARVELD2, MASP2, MAST1, MATCAP2, MAVS, MBD4, MBOAT4, MBOAT7, MCM2, MCM8, MCPH1, MCTS2, MCU, MDH2, ME2,
MECR, MED1, MED15, MED17, MED18, MED23, MED30, MED8, MEF2B, MEST, METTL16, METTL22, METTL23, METTL27, METTL2A, METTL2B, METTL5, METTL6, METTL9, MFAP3, MFN1, MFSD1, MFSD11, MGAT2, MGAT4B,
MGC16275, MGST1, MID1IP1, MIEF1, MIEF2, MIEN1, MINK1, MIOS, MIR1181, MIR1322, MIR148A, MIR2110, MIR3178, MIR3191, MIR330, MIR3917, MIR4456, MIR449A, MIR4664, MIR4784, MIR629, MIR636, MIR638, MKRN2, MLH1,
MLLT10P1, MLX, MLYCD, MMP15, MNAT1, MNX1-AS1, MOCOS, MOGS, MON2, MPI, MPLKIP, MPV17L, MPV17L2, MREG, MRFAP1L1, MRM2, MROCKI, MRPL12, MRPL19, MRPL22, MRPL32, MRPL33, MRPL35, MRPL36, MRPL38,
MRPL44, MRPL45, MRPL52, MRPL9, MRPS11, MRPS12, MRPS18A, MRPS2, MRPS21, MRPS27, MRPS31, MRPS33, MRTO4, MSH2, MST1, MSX1, MTA2, MTERF1, MTMR2, MTMR3, MTPN, MTRF1, MUL1, MVD, MYBL2,
MYEF2, MYL12A, MYL6, MYO18A, MYO5B, MYO7A, MYRF, MYSM1, NAA16, NAA60, NAALADL1, NABP2, NAF1, NANS, NAPA, NAPB, NAT14, NAT9, NBAS, NBEAL1, NBL1, NBR2, NCAM1, NCAPD2, NCAPG2,
NCAPH, NCBP3, NCEH1, NDST2, NDUFA11, NDUFA12, NDUFA5, NDUFA6, NDUFAB1, NDUFAF1, NDUFAF2, NDUFAF6, NDUFB1, NDUFB6, NDUFB7, NDUFS3, NDUFV2, NEIL1, NEIL3, NEK10, NEK5, NELFA, NEMP1, NENF, NET1,
NF2, NFAT5, NFRKB, NGEF, NGRN, NHLRC3, NHP2, NHSL1, NICN1, NIF3L1, NIPBL, NIT1, NKAPD1, NKIRAS1, NKIRAS2, NLE1, NLN, NME1-NME2, NME7, NMUR1, NOB1, NOC2L, NOL10, NOL11, NOL12,
NOL6, NOL7, NOL8, NOL9, NOM1, NOP10, NOP58, NOPCHAP1, NPHP1, NPM1, NPRL2, NPRL3, NR1H2, NR2C1, NR2C2AP, NRG2, NSA2, NSG2, NSUN3, NSUN5, NSUN7, NT5C3A, NUDC, NUDT1, NUDT16,
NUFIP1, NUP133, NUP155, NUP188, NUP58, NUP85, NUPR1, NXF1, OAZ1, ODC1, OFD1, OGFOD3, OGT, OMA1, OPA1, ORC5, OS9, OSBP, OSBPL11, OTUB2, OTUD3, OTUD6B, OTULINL, OXNAD1, OXR1,
P3H1, PABPC4, PACC1, PACRGL, PAFAH2, PAGR1, PAICS, PALB2, PALS1, PARD3, PARN, PARP10, PATJ, PBK, PBRM1, PCGF1, PCM1, PCNX1, PCSK9, PDCD11, PDCD2, PDCD7, PDE4A, PDF, PDGFB,
PDIA3, PDIA4, PDIA5, PDP1, PDPK1, PDRG1, PDZD7, PDZD9, PEBP1, PECR, PEDS1, PEDS1-UBE2V1, PEG10, PELI1, PEPD, PEX16, PEX26, PEX3, PEX6, PFAS, PFDN1, PFDN5, PFKFB2, PFKFB4, PGAP2,
PGAP3, PGBD1, PHETA1, PHF20, PHLDA3, PHOSPHO2, PHOSPHO2-KLHL23, PI4KA, PIAS1, PIAS2, PIAS3, PIBF1, PIGC, PIGL, PIGN, PIGP, PIH1D2, PIK3R4, PIP5K1A, PIP5KL1, PITPNA, PJA2, PLA2G2A, PLD3, PLEKHF2,
PLEKHM3, PLPBP, PLPPR1, PLRG1, PMM1, PMPCA, PMPCB, PNPLA4, PNPLA6, PNPT1, PNRC1, POFUT3, POGLUT1, POGLUT2, POGZ, POLD2, POLDIP2, POLE2, POLI, POLQ, POLR1C, POLR2A, POLR2B, POLR2C, POLR2J3,
POLR2K, POLR2M, POLR3D, POLR3H, POMGNT2, PON3, POU4F1, PPARD, PPCDC, PPFIBP1, PPIC, PPID, PPIH, PPM1G, PPM1K, PPP1CB, PPP1R35, PPP2R1B, PPP2R2A, PPP6C, PPWD1, PRAME, PRDX4, PRIM2, PRKAB1,
PRKAR2A, PRMT7, PROSER2, PROSER3, PROZ, PRPF18, PRPF19, PRPF38A, PRPF4, PRPF6, PRPS1, PRPSAP2, PRR14L, PSEN1, PSMB6, PSMC1, PSMC3IP, PSMD10, PSMD11, PSMD4, PSMG1, PSMG3, PSMG3-AS1, PSMG4, PSPH,
PTBP1, PTCD1, PTDSS2, PTGER1, PTGER4, PTGR2, PTMS, PTPN18, PTPRM, PTPRN2, PTRH1, PTS, PTTG1, PUM1, PURPL, PUS7, PVR, PWP2, PXYLP1, QTRT1, R3HCC1L, RAB10, RAB11B, RAB14, RAB23,
RAB29, RAB2A, RAB2B, RAB30, RAB36, RAB39A, RAB3B, RAB3C, RAB3GAP1, RAB3GAP2, RAB4B, RAB4B-EGLN2, RAB5B, RAB5C, RAB7A, RAD18, RAD51, RAD51AP2, RAD52, RAD54B, RAF1, RALA, RANBP2, RANBP6, RAP2A,
RAP2B, RARS1, RASA1, RASL10B, RBAK, RBAK-RBAKDN, RBIS, RBM33, RBM34, RBMX2, RCC1, RCL1, RCN2, RELL1, REST, RFC1, RFC5, RFESD, RFT1, RFWD3, RFX2, RHBDD3, RHBDL2, RHEBL1, RHNO1,
RHPN1-AS1, RIDA, RIIAD1, RING1, RIOK1, RIPK2, RIPK4, RIT1, RLF, RMC1, RMND1, RND1, RNF11, RNF113A, RNF115, RNF121, RNF130, RNF141, RNF144B, RNF181, RNF216P1, RNF24, RNF6, RNGTT, RNPC3,
RNPS1, ROPN1L, ROR1, RPAP3, RPF2, RPH3AL, RPL10, RPL12, RPL14, RPL18A, RPL19, RPL22, RPL26L1, RPL27, RPL30, RPL34, RPL36, RPL37, RPL38, RPLP0, RPP40, RPRD1A, RPS10, RPS10-NUDT3, RPS19BP1,
RPS26, RPS27, RPS28, RPS29, RPS4X, RPS6KB1, RPS7, RPS9, RPSA, RPUSD2, RPUSD4, RRAGA, RRM1, RRP1, RRP1B, RRS1, RSAD1, RSRC2, RTCA, RTF2, RUBCN, RUNDC3A, RWDD2B, SAAL1, SAMD14,
SAMD8, SAMHD1, SAMM50, SAP30BP, SAR1B, SARS1, SASH1, SAT1, SC5D, SCAMP1, SCG5, SCNM1, SCRN2, SDAD1, SDF2, SDHA, SEC11C, SEC14L1, SEC22B, SEC23B, SEC23IP, SEC31A, SECISBP2L, SELENOO, SELENOP,
SEM1, SEMA3C, SEMA3G, SEMA4B, SEMA6A, SENP5, SERINC1, SERP1, SERTAD1, SERTAD3, SEZ6, SF3A1, SF3A2, SF3A3, SF3B3, SFPQ, SFSWAP, SGCB, SGO2, SGPL1, SGSH, SH3RF2, SH3TC2, SHMT1, SIGMAR1,
SIN3A, SIRAL1, SKA1, SKAP2, SKIC3, SKIC8, SKIL, SKP2, SLC10A3, SLC13A5, SLC14A2, SLC19A3, SLC1A5, SLC22A31, SLC23A2, SLC25A20, SLC25A3, SLC25A32, SLC25A36, SLC25A39, SLC25A48, SLC26A11, SLC26A2, SLC27A2, SLC2A1,
SLC2A2, SLC2A4, SLC30A5, SLC30A6, SLC30A9, SLC31A2, SLC35B4, SLC35D2, SLC35E4, SLC37A2, SLC37A3, SLC39A11, SLC39A14, SLC39A3, SLC3A2, SLC52A2, SLC71A1, SLC7A11, SLC7A6OS, SLC9A3-OT1, SLU7, SMARCA1, SMARCAL1, SMARCC1, SMARCD1,
SMARCD2, SMC1A, SMC1B, SMC6, SMG6, SMG8, SMIM11, SMIM26, SMIM8, SMNDC1, SMTN, SMUG1, SNAPC1, SNAPC3, SND1, SNF8, SNHG11, SNHG12, SNHG20, SNHG3, SNRK, SNRNP27, SNRNP48, SNRPA1, SNRPF,
SNU13, SNURF, SNW1, SNX15, SNX17, SNX21, SNX9, SOAT1, SOD1, SP2, SP4, SPAG8, SPCS1, SPECC1, SPEF1, SPEF2, SPG21, SPICE1, SPOPL, SPRY4, SRARP, SRBD1, SRC, SRFBP1, SRP19,
SRRM3, SRSF6, SS18L2, SSB, SSR2, SSR3, SSUH2, STAG3L4, STAM2, STAMBP, STAP2, STAR, STARD3, STK11IP, STK24, STK38, STK4, STRADA, STX12, STX16, STX16-NPEPL1, STX5, STX6, STXBP5L, STXBP6,
STYK1, SUCLG2, SUMF1, SUMF2, SUN1, SUOX, SURF1, SURF2, SURF6, SUV39H2, SWI5, SWSAP1, SWT1, SYF2, SYNJ2BP, SYNJ2BP-COX16, SYNM, SYS1-DBNDD2, SYT15, SZT2, TAF1, TAF13, TAF2, TAF5, TAF9B,
TAFA2, TANC1, TAPT1-AS1, TASP1, TBC1D13, TBC1D7, TBC1D8B, TBCCD1, TBCD, TBCE, TBCEL, TBX1, TCAIM, TCEA1, TCEANC, TDP1, TECPR1, TEDC1, TEN1, TEN1-CDK3, TENT2, TERF1, TERF2, TERF2IP, TET2,
TEX10, TGFBR1, TGS1, THAP2, THAP5, THAP7-AS1, THBS1, THOC2, THOC5, THSD1P1, THUMPD3, TIA1, TIGAR, TIMM10, TIMM17A, TIMM8B, TIMMDC1, TIPARP, TIPIN, TIPRL, TJAP1, TJP2, TKFC, TLCD1, TLE3,
TLN1, TM6SF2, TM7SF2, TM7SF3, TMCO2, TMED10, TMED2, TMEM106C, TMEM116, TMEM126B, TMEM131, TMEM131L, TMEM132A, TMEM141, TMEM147, TMEM179B, TMEM18, TMEM184C, TMEM185B, TMEM186, TMEM198, TMEM214, TMEM260, TMEM263, TMEM39B,
TMEM41A, TMEM41B, TMEM59, TMEM72-AS1, TMEM79, TMF1, TMPO, TMSB10, TNFAIP1, TNFRSF10A, TNFSF13, TNPO2, TOMM40, TOMM70, TOR1A, TP53INP1, TP53TG1, TPCN2, TPD52L1, TPP1, TPPP3, TPRKB, TPST1, TRADD, TRAM1,
TRAM2, TREH, TRIM21, TRIM25, TRIP4, TRIT1, TRMT1, TRMT10C, TRMT2A, TRMT5, TRNAU1AP, TRNT1, TRPC4AP, TRPM7, TSC22D4, TSFM, TSHZ1, TSLIG3C, TSPYL2, TTBK1, TTC27, TTC4, TTC7A, TTC8, TTC9B,
TTF1, TTLL1, TTLL5, TTR, TUBB2A, TUBE1, TUBG2, TUBGCP5, TULP3, TUT7, TVP23B, TXNDC16, TXNDC17, TXNL1, TYW1, U2AF1, UBB, UBE2A, UBE2C, UBE2D2, UBE2D4, UBE2G2, UBE2H, UBE2J2, UBE2L3,
UBE2L6, UBE2S, UBE2V2, UBIAD1, UBL5, UBLCP1, UBOX5, UBR4, UEVLD, UGT2B4, UGT2B7, UIMC1, ULK4, UNC79, UNK, UPF1, UPF3B, UQCC3, UQCC6, UQCRC1, UROS, USP14, USP35, USP45, USP48,
UTP11, UTP14A, UTP18, UTP20, UTP23, UTP25, UTP6, VAC14, VAMP4, VASN, VCL, VDAC3, VGF, VIL1, VIRMA, VPS11, VPS37B, VPS39, VPS4A, VPS53, VSIG10, VSIR, VSNL1, VTRNA1-2, VTRNA1-3,
VWA1, VWCE, WASHC2C, WASHC4, WDFY2, WDR25, WDR31, WDR35, WDR44, WDR55, WDR70, WDR83OS, WDTC1, WFDC10A, WHRN, WRAP53, WRAP73, WRNIP1, XAB2, XPNPEP1, XPO7, XRCC1, XRCC2, XRCC4, XRN1,
YAE1, YIF1A, YIPF5, YJU2, YOD1, YTHDC1, YTHDC2, YWHAB, YWHAH, YWHAQ, YY1, ZBBX, ZBED11, ZBED8L, ZBTB17, ZBTB33, ZBTB48, ZC2HC1A, ZC2HC1C, ZC3H13, ZC3H7B, ZC3HC1, ZC4H2, ZCCHC9, ZDBF2,
ZDHHC20, ZDHHC9, ZFAND1, ZFP14, ZFP37, ZFP64, ZMAT2, ZMAT5, ZMPSTE24, ZMYND11, ZNF107, ZNF112, ZNF136, ZNF138, ZNF14, ZNF143, ZNF169, ZNF180, ZNF182, ZNF214, ZNF223, ZNF23, ZNF25, ZNF251, ZNF253,
ZNF266, ZNF280C, ZNF283, ZNF284, ZNF3, ZNF300, ZNF304, ZNF317, ZNF322, ZNF343, ZNF346, ZNF37A, ZNF398, ZNF417, ZNF419, ZNF431, ZNF441, ZNF443, ZNF461, ZNF484, ZNF485, ZNF493, ZNF501, ZNF510, ZNF525,
ZNF526, ZNF530, ZNF542P, ZNF544, ZNF551, ZNF552, ZNF554, ZNF556, ZNF563, ZNF573, ZNF576, ZNF599, ZNF600, ZNF614, ZNF621, ZNF623, ZNF628, ZNF641, ZNF674, ZNF695, ZNF696, ZNF706, ZNF708, ZNF714, ZNF724,
ZNF737, ZNF746, ZNF747, ZNF749, ZNF770, ZNF776, ZNF778, ZNF781, ZNF784, ZNF791, ZNF799, ZNF800, ZNF805, ZNF813, ZNF846, ZNF850, ZNF879, ZNF91, ZNRF2, ZPR1, ZRANB3, ZSCAN12, ZSCAN16, ZSCAN9, ZWINT
